Organism: Homo sapiens
Source: HGNC gene groups

Members (28):
MCOLN1, MCOLN2, MCOLN3, PKD2, PKD2L1, PKD2L2, TRPA1, TRPC1, TRPC2, TRPC3, TRPC4, TRPC5, TRPC6, TRPC7, TRPM1, TRPM2, TRPM3, TRPM4, TRPM5, TRPM6, TRPM7, TRPM8, TRPV1, TRPV2, TRPV3,
TRPV4, TRPV5, TRPV6

Gene group: Transient receptor potential cation channels (TRP)
Transient receptor potential channels (TRP channels) are a group of ion channels located mostly on the plasma membrane of numerous human and animal cell types. There are about 28 TRP channels that share some structural similarity to each other. These are grouped into two broad groups: Group 1 includes TRPC ( 'C' for canonical), TRPV ('V' for vanilloid), TRPM ('M' for melastatin), TRPN, and TRPA. In group 2, there are TRPP ('P' for polycystic) and TRPML ('ML' for mucolipin). Many of these channels mediate a variety of sensations like the sensations of pain, hotness, warmth or coldness, different kinds of tastes, pressure, and vision. In the body, some TRP channels are thought to behave like microscopic thermometers and used in animals to sense hot or cold. Some TRP channels are activated by molecules found in spices like garlic ( allicin ), chilli pepper ( capsaicin ), wasabi ( allyl isothiocyanate ); others are activated by menthol, camphor, peppermint, and cooling agents; yet others are activated by molecules found in cannabis (i.e., THC, CBD and CBN ). Some act as sensors of osmotic pressure, volume, stretch, and vibration.  These ion channels are relatively non-selectively permeable to cations, including sodium, calcium and magnesium. TRP channels were initially discovered in trp -mutant strain of the fruit fly Drosophila. Later, TRP channels were found in vertebrates where they are ubiquitously expressed in many cell types and tissues. Most TRP channels are composed of 6 membrane -spanning helices with intracellular N- and C-termini. Mammalian TRP channels are activated and regulated by a wide variety of stimuli and are expressed throughout the body.
Identifier: HGNC group 249
Parent terms: subgroup of Voltage gated ion channels
